# calcium:monoatomic cation antiporter activity

Organism: Bos taurus
Source: Gene Ontology annotations
Aspect: molecular function
Evidence codes: IEA electronic annotation

Enables the transfer of a solute or solutes from one side of a membrane to the other according to the reaction: Ca2+(in) + cation(out) = Ca2+(out) + cation(in).

Genes annotated directly (2):
- SLC8A3 (solute carrier family 8 member A3): enables, IEA
- SLC30A1 (solute carrier family 30 member 1): enables, IEA

Further genes annotated to more specific terms (9):
SLC30A10, SLC24A5, SLC24A1, SLC24A2, SLC24A4, SLC8A1, SLC8A2, SLC24A3, LETM1

Identifier: GO:0015368
Parent terms: is a calcium ion transmembrane transporter activity; is a metal cation:monoatomic cation antiporter activity
Child terms with annotated genes: calcium:sodium antiporter activity (8); calcium:proton antiporter activity (1); calcium:manganese antiporter activity (1)
